Set: ubiquitin binding (GO:0043130)
Species: Caenorhabditis elegans
Database: WormEnrichr library GO Molecular Function AutoRIF Predicted zscore
Set type: genes predicted for the term from their co-expression with genes already linked to it

Genes (200):
dscc-1, kin-4, hmp-2, bltp-2, ccz-1, asd-1, ints-2, let-711, npp-7, zyg-11, brf-1, zen-4, hrpa-1, meg-2, zif-1, vab-1, panl-3, noca-1, ulp-2, mask-1, Y48G1C.8, sin-3, trpp-9, top-2, dnj-5,
F23D12.2, C49F5.6, gldr-2, tag-266, snpc-4, fsn-1, mex-6, lex-1, set-16, R09F10.3, rig-4, icp-1, T09B9.1, coh-1, wnk-1, orc-1, rsa-2, mrg-1, C02F12.8, zipt-11, spr-5, pis-1, puf-6, jmjd-2, puf-5,
aka-1, csb-1, C32D5.10, csk-1, nyn-2, rcor-1, dpy-28, num-1, lag-1, pig-1, cdl-1, T11G6.5, ZK688.5, ani-1, tol-1, C33A11.2, pup-2, mes-4, pie-1, sqv-5, ZC53.1, hsr-9, dog-1, lin-36, prp-8,
wee-1.3, mes-1, samp-1, pqe-1, zer-1, daf-1, trcs-2, let-526, snrp-200, ZK524.4, pqn-59, rict-1, isw-1, lin-54, supr-1, cyk-4, him-1, tlk-1, cbp-1, clk-2, apr-1, znf-236, F12F6.1, tbp-1, smc-4,
mbk-2, F46B6.5, aap-1, spn-4, picc-1, zyg-9, gon-14, ttc-17, tbc-20, let-92, gex-3, K10C3.4, srgp-1, R05H10.3, C50F2.2, usp-46, orc-4, ced-4, pos-1, F55A12.5, mre-11, sumv-1, wdr-20, tbx-36, M01E5.3,
mcd-1, tsen-54, grld-1, daf-18, sgo-1, set-14, gsox-1, dcap-2, ergo-1, pole-1, ubr-5, mex-5, unc-40, oma-2, gon-4, air-1, swsn-7, C50B6.3, C50E3.5, npp-8, Y50D4C.6, mcm-7, tim-1, scc-3, npp-3,
htz-1, tam-1, chin-1, ztf-8, ccr-4, sup-17, meg-4, pqn-51, capg-1, emb-5, egl-27, tres-1, W05H9.2, plk-1, cfp-1, scc-1, F48A11.4, npp-10, glp-1, gld-3, K09E3.7, B0511.12, par-3, usip-1, xpo-1,
pak-2, nhr-20, crml-1, dvc-1, sur-2, mip-2, baz-2, taf-2, lat-1, cpna-3, unc-59, maco-1, ing-3, aph-1, unc-71, pbrm-1, ced-9, meg-1, C41D11.3, rbr-2, wdr-5.3, pgap-1, mtm-3, lsd-1, cam-1
